Organism: Homo sapiens
Source: GTRD 20.06
Method: at least one ChIP-seq meta-cluster of the factor in the promoter, -1000 to +100 bp from the transcription start site

Bound genes (1080):
MLX, FFAR1, ARB2A, AOAH, ITPR2, HAUS2, BSN-DT, MTF2, BTNL8, LRRC51, EIF4E2, ENSG00000231909, GLG1, BX284668.6, ENSG00000250770, USP15, SZT2-AS1, ENSG00000181222, SGPL1, ENSG00000259621, CLPTM1, ARIH1, MOB1A, ENSG00000273674, ENSG00000254762,
TES, DNAAF11, CFAP410, AC091820.2, PNPLA6, AP000769.2, SNORD3D, KMT2A, PRKRIP1, RDX, FOXI3, ENSG00000283352, TLX2, ENSG00000243440, LOC101929566, AC090617.2, HECTD2, ENSG00000270993, ANP32E, RN7SL473P, MALAT1, PDZD2, PPP1R37, AC135178.4, ENSG00000257839,
TP53I13, PHLDA1, TCF4, GAS5, EDRF1-DT, RNU5B-1, TAF1D, VEPH1, ENSG00000224093, KCNMB2, DCPH1, ENSG00000205105, AC008897.2, CSTF1, ZNF791, ENSG00000245750, HEY1, AC113194.1, H4C3, EIF2B5, GEMIN6, MIR3667HG, COPS3, BRINP2, RPS2P31,
MRPS14, UTP15, CEBPB-AS1, OTX2, ENSG00000256925, RN7SL209P, INTS9, ENSG00000259641, RETSAT, AC079384.1, ENSG00000249112, PLK4, Y_RNA, MAP2K6, RNVU1-22, NDUFS1, ENSG00000224505, REST, TRIM26, SNORD26, ZNF317, WDR27, SNAP23, MUTYH, ACVR1,
TFEB, AC022903.1, SNRNP40, WDR74, RAB3D, MIR3183, ASH1L, LINC02418, RNU2-2, CCNB1, AC023906.3, AC090948.2, POU2F1, DHRS4L1, AC090826.2, CCDC162P, AC074044.1, SYNGAP1, HJURP, SAV1, TGS1, SRSF7, HSPBP1, TRIQK, BSN,
ENSG00000227248, RAB1B, ENSG00000255439, MYH10, TIGD1, POLR1HASP, NUSAP1, ATG13, IGSF11, HSD17B11, COX20, UTP3, SYT7, RMND1, USP54, TUBB8, CHGA, TARBP2, MON2, ING1, COX7A2L, HSP90AB1, MIA3, LOC442497, RRAGA,
LINC01833, ZNF385B, SNHG11, LINC02408, SSBP1, AURKA, SCARNA20, RNU5F-1, ATP5F1A, PIGBOS1, ELF3, UQCRH, CNBD2, OGT, CITED2, DIP2B, INTS6-AS1, AC008250.2, GPC5-AS1, TMEM79, ENSG00000233836, HESX1, CNTD1, THY1, INPP4B,
LONP2, LNCMB2, CHGB, RRAS2, SEMA6A-AS1, TM2D3, ALG10B, ENSG00000279708, ZNF56P, ENSG00000252993, ZBTB45, NKAIN4, RNF139, INSM1, TADA3, DCLK1, MRLN, ZNHIT3, UBE2F, ENSG00000241143, PDE4D, AL137802.2, HAS3, POLR1H, THAP4,
UTP6, PDZPH1P, ZBTB37, ALKBH5, LINC01484, WDR5B-DT, OGA, ZNF443, MSI2, ID4, RGL3, IREB2, IGLV7-46, KDM4A, CFAP45, ENSG00000206828, CLCN3, RSAD1, OSBP, RAD52, KIF12, TMCO1, C4orf36, INTS5, KRABD2,
ZNF343, ID1, ENSG00000260493, FHOD3, RGS4, NEAT1, PABPC1L, EIPR1, MIR302CHG, TMEM70, FOXA2, SIRT4, ZNF141, IDE, TAOK1, WHR1, MAP7, AP005242.3, H2AC6, SAC3D1, CDH8, LOC100128655, PPME1, ALAD, ENSG00000215440,
SLC37A4, SCRIB, CPS1, GAPLINC, AP001652.1, BMF, NAV2, TIMP3, TMEM229B, ZCCHC17, DHX16, DDX5, PCSK1, CCDC80, MTHFD2L, SNORD42B, NAA38, POLDIP3, Z93241.1, ENSG00000234678, MT-RNR1, ENDOG, ZMYND8, GSTCD, CD164,
FOXP4, ZNF549, MIEF1, HMX3, ENSG00000233396, CTXND1, FBXO46, SGK1, ELOC, ARL15, PSMD1, WDR5B, LOC124900322, RND3, ANKRA2, LENG8, GATA6-AS1, SCHIP1, MTCH1, LOC105370532, PTPRK, GAB1, CNKSR3, ENSG00000237701, CGGBP1,
ENSG00000270982, VAMP4, RNU4ATAC, ENSG00000253821, AC020978.5, H4C5, SPOCK2, RNU6ATAC, LINC00970, RXRG, SUPT5H, FOXA3, AC007952.4, RNVU1-27, PRKCE, WDR25, MIR367, LINC03009, DHRS4L2, FHAD1, RNVU1-21, ENSG00000239969, WEE2-AS1, RGS5, TMEM37,
XPNPEP1, ENSG00000279504, TLE4, POR, ENSG00000242267, VGF, RPL19, ENSG00000263963, CSGALNACT1-AS1, RNF4, RNVU1-4, TCF12, ENSG00000274500, MRPS15, MLXIPL, RPL27A, EXOSC5, SNTN, ARPC4, TRIM29, MYL6B-AS1, SRA1, HOOK2, ZNF250, C3orf38,
LPGAT1, C12orf57, AL158835.2, FAM47E-STBD1, GTF2A1, MSH4, BRINP3, ENSG00000248351, ENSG00000278144, AL162391.1, H4C2, PIH1D1, MDH2, CSE1L-DT, RABGAP1L, KCNJ10, LOC101927661, SVOP, DHDDS, DDX46, RPL7P6, ZRANB2-DT, IPO4, RBM47, HDLBP,
TMTC2, ENSG00000255508, GATA4, MOB3A, PSME3IP1, RPS6KB2, TAF5, NOL9, TNRC6B, GNLY, ENSG00000228262, HEXIM1, ELMOD3, DPAGT1, VCPKMT, AL163953.1, RPL13, SNHG5, BRD4, ENSG00000228477, C12orf76, RPS21, LYNX1, RMDN1, ATAD5,
DLG2, TMEM177, ENSG00000254929, IL34, AC243571.2, RNU12, PHB2, ZNF804A, SYTL2, LINC01767, C2CD3, MIR1224, STPG1, RN7SL741P, SSTR5-AS1, USP39, SYCE2, RNU6-450P, LOC105371083, AC131254.2, RHOA, ZNF329, LINC01904, SNORD27, DNAJB4,
PLA2G4E-AS1, UAP1, ENSG00000279630, CAB39L, CNTN4, SLC3A2, LCMT1, PKD1, GMEB1, GNL1, CTSB, SGO1, HSD17B1, GTSE1, SMG6, LPGAT1-AS1, ABCB1, VCF1, ENSG00000228065, PRR3, BDH2, PABPN1, LINC00680, GID8, TOMM40,
ZNF26, RAB3C, ZNF609, IFT74-AS1, ATP5MC3, CCDC88A, TMEM259, AL161938.1, AC092119.3, NRXN3, ALG3, C11orf98, HS2ST1, SOX6, ILRUN-AS1, ZC3H12A, ATP9B, ABLIM2, TPM1, S1PR5, HIPK1, TEX55, TMEM205, MEIS2, MSANTD3,
ENSG00000229976, TMEM126B, SLC46A2, FAM228B, LINC00467, AC103591.3, ANK2, ADAMTS20, VOPP1, PDE4DIPP6, GTSE1-DT, RN7SKP192, EMG1-1, Z83851.1, BTBD3-AS1, CLU, INTS12, AL365356.4, SF3A3, MED18, PHLDB2, ENSG00000231304, MTND5P11, AC092675.1, SRP68,
USP4, ASXL3, ENSG00000218189, SCRT1, DAP-DT, VXN, CFAP276, LSM8, NXN, SRF, PHF19, RNVU1-28, TBCB, ATG16L1, SNX16, PRIM1, MYL6, LOC105372705, ENSG00000237298, ENSG00000253370, AC073050.1, MT-TP, FRMPD2, RBM39, AC245014.3,
AC106037.2, SMAD7, LOC107984399, CP, MAT2A, SCIN, UBN1, ANAPC13, HNF4A, METTL25, SYBU, POLG2, EIF2AK3, RIF1, LNC-LBCS, ZBTB40, TOE1, AL691482.3, RAB11A, VPS50, UNC80, UMPS, MEG3, THEM5, TMEM218,
CCP110, MT-TL1, ARHGAP26, EMG1, ENSG00000272273, DNAH12, CDK12, IFT74, KDSR, IVD, AMD1, ZNF547, HARBI1, TTC33, H3C1, CNOT8, CCDC159, AL513324.1, EOLA1-DT, DDIT4, DPP9, WDR11-DT, PALB2, LINC01363, RNU5A-1,
KNL1, SELENOF, GRIK4, ENSG00000246283, SELENOW, ECE2, RBBP5, EIF3E, TANK, ABALON, ENSG00000259522, SYMPK, MTFR2, WRAP53, SS18, CCSER2, UBE2D1, RNVU1-3, ENSG00000130703, NPL, FABP1, KCNK16, ZBTB4, TENM2, DGKE,
SETDB2, ODF2L, TAFA2, FLCN, ENSG00000268870, NIN, HNRNPH1, PDHX, API5, FKBP1A, RASGEF1B, TBL1X, RAD23A, NRBP1, SMC4, ERMN, SSTR5, SAXO1, ENSG00000267314, GPAM, AL035420.3, B4GALNT3, IGF2BP3, BTBD3, AC040169.3,
B3GALT4, ENSG00000272721, SHTN1, ENSG00000224358, MIR4673, EIF2A, CLASP1, CREB3L2-AS1, DDX18, ADCY9, AC009127.1, APRT, RNF139-DT, IER5, SNAPC5, VMAC, RRP36, NOL4L, PDE1A, AC142472.1, PRR5L, USP40, MIR302A, NBPF1, SNORA66,
PIGB, USE1, DAGLB, ENSG00000257048, PCYT1A, PLEKHG2, BCKDHA, SF3B6, TTC7B-AS1, CSK, ULK4, TCF19, RNVU1-14, MCCC1, ANXA2, MAN1C1, ZNF608, RNPEP, ESCO2, ZSCAN2, DDR1, AC091965.1, RAB27A, EPHA3, TIMM22,
EPSTI1, SNHG32, ZBTB14, JTB-DT, CCDC28A, BANCR, LOC127814295, EMC9, MT-TF, CCDC136, ZNF37A, RNU2-17P, STK35, CCHCR1, DCTN5, MIR4259, SDHAF3, CYLD, HIPK1-AS1, FBXO22, DDIT4-AS1, ENSG00000233766, UPP2, AC023509.3, DOCK4,
NDUFA11, YTHDF2, IFT80, HDAC4, CCNH, FANCL, ST18, CRYZL2P, INS, ENSG00000251535, MESTIT1, ZSCAN20, GFOD2, TATDN3, POU6F2, GSK3B, FAM76A, LINC01393, LINC03002, LOC643014, RNU4-1, STXBP1, ILRUN, E2F5, JOSD2,
ENSG00000279939, MAB21L4, MLLT3, ANK3, ARID1B, TXNDC9, RHOBTB1, SLC34A1, STC2, MEST, MIR5087, NRP1, UPF3A, MBD3, INO80, EIF3F, GTPBP8, PPP2R5A, TUBA3FP, TMEM68, CAMSAP2, PTGER4, FAM151B-DT, ZNF106, TLE6,
EEF1A1, MBD1, NKTR, LINC01625, PTX3, MIR4487, ENSG00000255139, ESYT1, GDF15, CLHC1, LDLRAP1, MIR5695, ACOX2, KRT15, ACVR1B, RNU5D-1, GIPC2, HSD17B6, H3C10, PRDX1, APIP, FAM13A, MAP4K5, RPH3AL, DXO,
ENSG00000217241, C2CD2L, PTPN1, MIR4458HG, AC055717.2, TAB3, EIF2AK4, PARP12, KANSL3, ENSG00000277502, EMB, TPR, PDZK1, FAM174C, MIR302D, POLR2M, ARHGEF28, ENSG00000262001, ENSG00000268133, INTS6, SRPRB, FLOT1, HMBOX1, LCMT1-AS1, MTCO3P12,
INO80B, SYT17, SMG7, BKGD, HEXIM2, DHX32, TXK, DKK3, CRIPTO, ENSG00000238013, ENSG00000237939, ZFP64, CCNO, KIF21A, SIPA1L3, MAP3K12, LITATS1, DHRS4, EIF2B1, NBEA, PLCL2, RIC8B, MARVELD3, GTF2H4, MT-ND1,
SNHG29, AC020910.5, CAST, ARID5A, NUF2, AC011481.1, ENSG00000244541, AFF1, GLYR1, GSK3B-DT, CD68, ENSG00000269968, ANKRD36, VMP1, GNPDA2, IZUMO4, GLYCTK, EOLA1, TAF4, LPCAT3, ODR4, DDX47, MIR302C, EXOSC9, ENSG00000266904,
AL049648.1, CCDC28A-AS1, TRMT10A, CEP63, CCDC150, MPDU1-AS1, ENSG00000224467, RHOC, TCF3, AL137804.1, INS-IGF2, RGS7, CPNE8, RNU7-1, GTF2A1-AS1, ENSG00000265261, YIF1A, GCNT2, CCDC192, CAMK2N1, TMEM132C, SLC51B, SART1, CSDE1, LINC01716,
ENSG00000278050, CNST, TADA1, VARS2, DDAH2, CRYZL2P-SEC16B, RMI2, COMT, ENSG00000188002, INCENP, PRKCH, LINC01972, STAT3, CNRIP1, SEC22C, NAGK, RPL21P42, LINC00870, MMP24OS, BUD31P1, AP4E1, ENSG00000255432, RARB, SP1, WDR89,
MIR4512, TUT1, LINC02226, LRRC41, ANKEF1, RNU6-601P, EDRF1, RAB3GAP2, CRTC2, ENSG00000277108, NUMA1, TRAPPC12, AC107220.1, RIOK2, SNORA57, STK10, CLRN3, SNORD25, DHRS4-AS1, UBR3, UBE2F-SCLY, GADD45B, ENSG00000124593, RNVU1-2A, MTTP,
MECOM, HIST1H3C, RHOBTB3, ALG14, AATF, ENSG00000267570, AL591167.1, DENND2A, SLC35A2, IGLVV-58, AC007250.1, GBA1, EIF3A, CDHR3, DIO2, AFP, AC239868.3, RABGAP1, ZNF490, MIDN, VKORC1, PRICKLE1, SMG5, LRP12, GTF2H3,
FBRSL1, LOC105371574, ENSG00000267653, AP003064.2, STAT1, ZC3H10, CACUL1, DIDO1, UGT2B7, ENSG00000274322, TUBB4B, WDR11, CCNO-DT, C22orf46P, ENSG00000261423, TEAD1, SNHG1, GRAMD2A, RPS27A, MSI1, ZNF277, LARP4B, MLIP-IT1, GORASP2, MYLK,
SLTM, PPARD, TCTA, CAPS2, LOC124904478, ENSG00000242797, UGP2, LINC02351, ZRANB3, HMGCR, LOC100419318, HGD, ABAT, ZNF181, AC007881.3, AC005229.4, CDH22, CCNG2, RNU4-2, SART3, TNRC6C, GREM1, ENSG00000200084, TMEM41B, TTI2,
SEC31A, LRIF1, EHD4, AC108868.1, KLF10, PYCR3, CEP95, PGCKA1, SNORD48, RGS22, MYL6B, SNORD101, ARPC4-TTLL3, P2RX6, EPC2, LFNG, SOWAHA, ENSG00000230021, ENSG00000258666, SMG7-AS1, CENPU, EGLN2, BOLA1, CYB5D1, UBB,
INO80B-WBP1, SGK2, LOC105371899, NFASC, KIAA1614, ENSG00000259929, TARS2, ADD1, EIF5B, FAM47E, ENSG00000263682, NSL1, SERP1, U2SURP-AS1, AC084346.1, GC, ZNF302, U2SURP, ENSG00000235924, ENSG00000267740, FRS3, PRICKLE2-AS3, DDX52, H1-4, MTERF4,
DDX41, R3HDML-AS1, COPZ1, ZSCAN31, ELAPOR1, ENSG00000254789, FAM151B, TRAPPC2B, DYNC2I2, CSKMT, RPS21-DT, SNRPE, AFG3L1P, C1orf21, AC074011.1, AL359711.2, WDR7, JTB, EPAS1, GALNT16, RPS12, PLCE1-AS2, AASS, PPFIA1, RPL23A,
KIF3B, SNU13, CCDC59, ENSG00000245468, CARS2

Factor: PAX6 (paired box 6)
